Organism: Mus musculus
Source: ChIP-Atlas target genes
Method: ChIP-seq peaks within 1 kb of the transcription start site, averaged over public experiments; at most 1,000 genes are listed

Genes ranked by mean peak score (10):
- Gadd45a (growth arrest and DNA-damage-inducible 45 alpha)
- Asmt (acetylserotonin O-methyltransferase)
- Oasl1 (2'-5' oligoadenylate synthetase-like 1)
- Tas2r134 (taste receptor, type 2, member 134)
- Hjurp (Holliday junction recognition protein)
- A730008H23Rik (RIKEN cDNA A730008H23 gene)
- Fmo4 (flavin containing monooxygenase 4)
- Mms22l (MMS22-like, DNA repair protein)
- Smc2 (structural maintenance of chromosomes 2)
- Atg9a (autophagy related 9A)

Factor: Ing1 (inhibitor of growth family, member 1)
